Alport syndrome 2
Danio rerio, Alliance of Genome Resources disease annotations

An Alport syndrome that has material basis in homozygous or compound heterozygous mutation in the COL4A3 or the COL4A4 gene, both of which map to chromosome 2q.

Identifier: DOID:0110033
Synonyms: Alport syndrome 2, autosomal recessive; Alport syndrome type 2; ATS2; autosomal recessive Alport syndrome
Parent terms: is a autosomal recessive disease; is a Alport syndrome
Evidence codes: IEA electronic annotation

Associated genes (3):
- col4a3 (collagen, type IV, alpha 3): implicated via orthology, IEA based on Col4a3 (Mmu)
- col4a4 (collagen, type IV, alpha 4): implicated via orthology, IEA based on COL4A4 (Hsa), Col4a4 (Mmu)
- mpv17 (mitochondrial inner membrane protein MPV17): implicated via orthology, IEA based on Mpv17 (Mmu)
